# GPBP1 (GC-rich promoter binding protein 1)

Organism: Homo sapiens
Source: ChEA3 tissue library, ovary
Content: genes co-expressed with the factor in samples of this tissue

Co-expressed genes (300):
UBE2D3, RAD17, RAB14, LYSMD3, UBXN4, PPIL4, TENT2, COPS2, SLC71A1, ALG6, RLF, TRAPPC13, MIER1, PNRC2, RAB5A, RBM18, RBPJ, SHOC2, SRP72, SEPTIN7, MEAF6, LMBRD1, SPTY2D1, AP3B1, RAB18,
CLDND1, RAB11A, IFT52, CGGBP1, SKIC3, RBM39, PGGT1B, STXBP3, SPART, TXNL1, TCEAL9, SUMO1, DIMT1, GNAQ, ZMYM5, API5, LRIF1, ARMC8, SREK1IP1, VEZT, USPL1, MTX3, CDC42, EMC2, ANKRA2,
ARL8B, SF3B1, WDR48, GOLGA7, TBK1, MDH1, PJA2, UFL1, TMEM87A, CCNC, SCAMP1, IER3IP1, PPHLN1, SNX16, ZFAND6, SRSF3, GABPA, RNF138, CDK7, ORC3, HNRNPDL, CACUL1, YWHAB, KATNA1, PRKAR1A,
RBM27, LAMTOR3, ATP6V1D, VTA1, SHTN1, CAST, DNAJA2, CCNT2, CBR4, TMEM184C, FAM204A, RPAP3, DNAJA1, VPS35, RNF141, RIOK3, UBE2B, POLR2B, SCYL2, DDX50, CSNK2A1, SERINC1, MOB4, MMADHC, PAIP2,
ARRDC3, TMEM167A, CFAP36, TAX1BP1, H3-3B, SKP1, SUMO2, BAG5, HMGN3, XRN2, MED21, RMP64, ERBIN, ZDHHC6, RHOT1, MTREX, CEP20, PPP3CA, MBD4, FOXN2, CWC22, RPF2, TRAF6, PPP6C, MAP9,
ST13, HDHD2, ZNF22, LTA4H, ELF1, ATP6V1G1, IKZF5, CALM2, PPP2R5C, ZNF271P, ZBTB1, ZNF24, RABL3, SSB, BNIP2, ZC3H7A, AP3M1, SOCS6, SBNO1, C1D, HNRNPH2, KTN1, SMC5, PHF6, PRPF40A,
PAN3, ZNF281, VRK2, AFTPH, MOSPD1, ZFR, ARFIP1, CNST, YWHAZ, SMARCE1, YTHDF2, VPS26A, ARL1, NEDD1, FYTTD1, IST1, SMARCAD1, RP11-111K18.1, SH3GLB1, NRDC, DARS1, AK6, ABHD13, AQR, PTEN,
ZC3H11A, ZBTB33, RBM22, INTS14, PIAS1, DCUN1D1, PTBP3, ARFGAP3, FASTKD2, C5orf15, RYBP, RIOX2, MYNN, TPRKB, SARNP, CWC27, ORMDL1, DPP8, RALB, ATG5, RAB3GAP1, WARS2, MORC3, ITCH, PARP4,
OSBPL11, SNX4, HCFC2, PKN2, UFSP2, FAM133B, REEP5, PRKRA, STRBP, MSANTD4, FASTKD5, AP5M1, ZNF143, TTC17, TBPL1, MTNAP1, FAR1, GDI2, PDCD10, AASDH, PSMD5, IGBP1, PSMG2, CRNKL1, ATP6V1B2,
MRPS10, CFAP97, WTAP, SRSF10, HSF2, IMPACT, GPR137B, ZMPSTE24, ASF1A, MBNL2, TMEM263, THUMPD3, POT1, TBC1D15, ZNF148, HIBCH, KIF2A, SOCS5, HPF1, MTIF3, WAPL, NOL8, UBE2N, NMI, MSH3,
TSN, FANCL, TCEAL1, UBE3A, SEC62, ZFYVE16, SNW1, AZIN1, FCHO2, RAB2B, NFE2L2, SRFBP1, TCEAL8, ASNSD1, ABI1, LCMT1, CNOT7, TMED10, SLC35A1, ECHDC1, CUL5, IPO11, NRAS, SEC22B, CEBPZ,
UBTD2, SETX, TES, CREB1, RAB22A, ZW10, GNAI3, MMGT1, SET, SGMS2, XRCC5, CIBAR1, LZIC, RAB4A, ARF4, UTP15, SMAP1, SEPTIN2, STAMBP, SAP18, TMEM128, USP15, RSL1D1, SCOC, MANEA
